# Resistance-1 iModulon

Organism: Pseudomonas syringae pv. tomato DC3000
Source: iModulonDB, dataset modulome
Method: independent component analysis of an RNA expression compendium
Expression variance explained: 1.45%

Member genes:
- PSPTO_0014: hypothetical protein
- PSPTO_0562: ABC transporter ATP-binding protein [Inorganic ion transport and metabolism]
- PSPTO_0680: DUF3299 domain-containing protein [Cell wall/membrane/envelope biogenesis]
- PSPTO_RS08865: DUF1534 domain-containing protein
- saxA (PSPTO_1858): MBL fold metallo-hydrolase [Function unknown]
- PSPTO_1863: alpha/beta hydrolase [Lipid transport and metabolism]
- PSPTO_1864: SDR family oxidoreductase [Function unknown]
- PSPTO_1865: alkene reductase [Energy production and conversion]
- PSPTO_2132: SgcJ/EcaC family oxidoreductase [Function unknown]
- kdpF (PSPTO_2241): K(+)-transporting ATPase subunit F
- PSPTO_2507: SDR family oxidoreductase [Carbohydrate transport and metabolism]
- PSPTO_5639: hypothetical protein
- PSPTO_2683: hypothetical protein
- PSPTO_2690: lipoprotein
- PSPTO_2932: aldo/keto reductase [Energy production and conversion]
- PSPTO_2949: coniferyl-alcohol dehydrogenase [Lipid transport and metabolism]
- xylcC (PSPTO_2950): benzaldehyde dehydrogenase [Energy production and conversion]
- PSPTO_3039: zinc-dependent alcohol dehydrogenase family protein [Energy production and conversion]
- PSPTO_3077: alkene reductase [Energy production and conversion]
- PSPTO_3078: nuclear transport factor 2 family protein [Function unknown]
- mexE (PSPTO_3099): efflux RND transporter periplasmic adaptor subunit [Cell wall/membrane/envelope biogenesis]
- saxF (PSPTO_3100): efflux RND transporter permease subunit [Defense mechanisms]
- PSPTO_3101: TolC family protein [Cell wall/membrane/envelope biogenesis]
- PSPTO_3136: FMN-dependent NADH-azoreductase [Energy production and conversion]
- PSPTO_3183: pirin family protein [Function unknown]
- PSPTO_3246: histidine phosphatase family protein [Carbohydrate transport and metabolism]
- PSPTO_3304: MFS transporter [Amino acid transport and metabolism]
- PSPTO_3414: hypothetical protein
- PSPTO_3452: LysE family translocator [Amino acid transport and metabolism]
- PSPTO_3453: lipoprotein
- PSPTO_3490: sugar ABC transporter substrate-binding protein [Carbohydrate transport and metabolism]
- PSPTO_3617: winged helix DNA-binding protein [Transcription]
- PSPTO_3618: FUSC family protein [Function unknown]
- PSPTO_3619: DUF1656 domain-containing protein [Function unknown]
- PSPTO_3620: HlyD family secretion protein [Intracellular trafficking, secretion, and vesicular transport]
- PSPTO_3621: efflux transporter outer membrane subunit [Cell wall/membrane/envelope biogenesis]
- PSPTO_3747: DHA2 family efflux MFS transporter permease subunit [Amino acid transport and metabolism]
- PSPTO_3748: HlyD family efflux transporter periplasmic adaptor subunit [Defense mechanisms]
- PSPTO_3749: MarR family transcriptional regulator [Transcription]
- PSPTO_RS19510: DUF1534 domain-containing protein
- PSPTO_RS19515: hypothetical protein
- PSPTO_3855: ABC transporter ATP-binding protein [Defense mechanisms]
- PSPTO_RS20425: hypothetical protein
- rpmE-1 (PSPTO_4183): type B 50S ribosomal protein L31 [Translation, ribosomal structure and biogenesis]
- PSPTO_4255: carboxymuconolactone decarboxylase family protein [Post-translational modification, protein turnover,and chaperones]
- PSPTO_4256: alkene reductase [Energy production and conversion]
- PSPTO_4257: 4-oxalocrotonate tautomerase family protein [Function unknown]
- PSPTO_4262: TetR/AcrR family transcriptional regulator [Transcription]
- PSPTO_4263: SDR family oxidoreductase [Lipid transport and metabolism]
- PSPTO_4264: OsmC family protein [Post-translational modification, protein turnover,and chaperones]
- metC (PSPTO_4265): cystathionine beta-lyase [Amino acid transport and metabolism]
- PSPTO_4297: hypothetical protein
- PSPTO_4302: TetR family transcriptional regulator [Transcription]
- PSPTO_4303: efflux RND transporter periplasmic adaptor subunit [Cell wall/membrane/envelope biogenesis]
- PSPTO_4356: helix-turn-helix transcriptional regulator [Transcription]
- PSPTO_4672: hypothetical protein

Function: MarR transcriptional regulator, efflux transporter subunits (RND, MFS, etc.), sulforaphane/aliphatic isothiocyanate, resistance proteins (saxAF)
Category: Stress Response
